WP_MIR_TARGETED_GENES_IN_LYMPHOCYTES
Homo sapiens, MSigDB 2026.2.Hs, WikiPathways

miR targeted genes in lymphocytes

Exact source: WP2004

Members (423):
CAP1, SMC1A, MIR92A2, PISD, PDCD4, CORO1C, IGF2R, TNFRSF10A, CEP72, UAP1, SPRYD4, POLD2, TDG, MRC2, TRMT1, CLOCK, KRAS, BET1, ANAPC1, TMED7, SLC25A32, ARID1A, PEDS1-UBE2V1, RAI14, AP3D1,
CCND1, UNC93B1, DHX15, LCLAT1, SRSF9, DCAF7, ELOVL5, PNP, CDK5RAP3, DNMT3A, NARS1, CAND1, NCOA3, PHC2, MIR133A2, GNAI2, CHORDC1, SLC38A1, SAC3D1, SERPINE2, MRPL20, LAMC2, PURA, RAB23, MPZL1,
SDCBP, ARFIP2, PTBP1, NAPG, SLC25A24, RAB30, TP53INP1, SUCLG2, BCL6, HSD17B12, SPCS3, UBE4A, SEC24A, MRPS33, RDH10, KIT, BRI3BP, ARID2, POLA2, MAPK12, CAPG, HNRNPM, FNDC3B, PXDN, ARL10,
ANPEP, ARID4B, HIPK3, CPOX, ABHD10, RAD23B, PDLIM5, YIF1B, DDX5, HDAC4, SH3BGRL3, CLDN1, SSNA1, THEM4, MIRLET7B, TERT, SRPRB, RBMS1, TMED3, SYNE2, MAPK7, CHAF1A, RAVER2, EZH2, SIGMAR1,
SYPL1, AXL, AP3B1, CDK5RAP1, RAB34, RHOB, GNL3L, CYP51A1, AKAP8, RARS1, DNAJB1, TMEM43, POLR2C, PPP2R5C, FADS1, CDKN1C, USP1, AMIGO2, NCEH1, FBXW11, RRP8, SLC4A7, FAR1, BDNF, CDIPT,
MIR20B, HACD3, DHX40, COIL, CALCOCO2, ADAMTSL4-AS1, E2F1, ATP6V1F, PPIB, SEC23A, CHMP2A, POLE4, GFM1, RCOR1, MEOX2, ATG9A, MSI2, MTHFD2, DOCK7, WNT5A, BCKDHB, TYMS, PTPRF, SLC12A4, TMEM59,
SNAP29, MOV10, PICALM, SYNE1, IFRD1, SLC25A13, MPDU1, RTN4, RAB5C, PTPA, CYP1B1, ATAD3B, STX7, GSTM4, MET, GPD2, CHD1, MYB, NUCLEOLIN, FADS2, MIR29B1, CDKN1B, CSRP1, DOCK5, CUL4B,
HOXD8, SNX15, HARS1, IPO4, CEBPB, TMED10, VCAM1, MIR223, CTSC, ATP6V0A1, UBE2S, TCL1A, TAF9B, SERP1, VAMP3, NFIA, PGM1, TMED2, GRPEL2, EHMT2, SLC25A1, CXCL12, SLC12A2, PANX1, ZEB1,
TUBA1A, PRPF40A, PAFAH1B2, PTMA, SMAD1, KCNQ1, IGF2BP1, UBE2J1, CDKN1A, PPP3R1, TRIP13, PPP1R7, MCL1, MAP3K8, FERMT2, ASH2L, CSDE1, LUZP1, MARS2, CD164, ATG3, MIR133A1, RHEB, MIR155, NUFIP2,
MAT2A, RCN2, MYO10, RAB27B, SPTLC1, GALNT7, ABCG2, PLXND1, LMNB2, ANKFY1, MIR17, TPM2, ACP2, AGO3, RAB6A, TMT1A, CBFB, SCYL1, TUSC2, MATR3, GNPNAT1, HMOX1, GYS1, TTC9C, PTRH1,
ARCN1, TRAM1, EIF4E, GAK, DNMT3B, SLC1A4, LAMTOR5, RBM19, MTPN, GAS2L1, CCN1, ITGA2, KCNN4, PRIM1, GFPT1, CDKN2A, PRKCI, YWHAQ, SCAMP1, TRPV6, NELFCD, BACH1, GNA13, WDFY1, FNDC3A,
TPM1, SLC25A22, ATP6V0E1, NOTCH2, PGRMC1, CDCP1, COMMD9, TXN2, CDKAL1, SHOC2, SLC7A6, TGFBR2, TNFAIP2, ADPGK, WDR82, HSDL1, NXN, PLAG1, G6PD, CNOT9, PTPRJ, NF2, ARFIP1, LRRC8A, C1orf56,
PSAT1, TPPP3, NT5E, CDK6, MAPK14, ARHGDIA, LAMTOR3, POGLUT3, E2F3, TNFRSF10B, AP2A1, CACNA2D1, EHMT1, GEMIN2, BRPF3, PPIF, MRPS24, PLK1, KPNA3, ADAR, PKN2, TMEM109, FXR2, GPAM, FGF2,
SEC62, SNAP23, GEMIN7, LAMC1, DHX57, BACE1, CARHSP1, MIR34A, GOLGA7, FMNL2, VTI1B, EGFR, NT5C3A, VEZT, GALNT1, IQGAP3, NHERF2, P4HA2, ATRX, UHRF1, PTGES3L-AARSD1, ARF4, MTX1, MRM1, NEDD4,
NOTCH1, MYLIP, ANP32B, COL4A2, OTULINL, IRS1, LTN1, FRG1, TXNRD1, MYCN, ELMOD2, LPL, TM6SF1, ZNF622, RFT1, VPS39, ATP2A2, SNX6, NAA15, AURKB, SLC4A10, TPM4, HMGA1, PKM, CPNE8,
PPP5C, POM121, TNFSF9, MIR29B2, ANXA2, MBNL1, C1QBP, MYO1E, ADIPOR2, ATP6V1C1, PWP1, SH3BP4, TPM3, SFXN1, WDR11, MIR20A, TMEM41B, MIR29C, CTNNB1, NPR3, ABHD11, SRSF10, DMTF1, LY6K, IDH1,
MIR143, UTP15, SLC38A2, STRN, RHOG, NUCB1, PPP3CA, ABCF2, PDLIM7, RB1, CSNK1D, MTRR, PTBP2, GTPBP3, NRP1, ATAT1, BCL2, PDE3A, TBCA, ACAA2, MAGT1, HOXA5, CIAO2A
